# Antimicrobial peptides (AMP)

Organism: Drosophila melanogaster
Source: FlyBase gene groups

Drosomycins (DRS) (7):
Drs, Drsl1, Drsl2, Drsl3, Drsl4, Drsl5, Drsl6

Cecropins (CEC) (4):
- CecC (Cecropin C)
- CecA1 (Cecropin A1)
- CecB (Cecropin B)
- CecA2 (Cecropin A2)

Unclassified antimicrobial peptides (AMP-U) (9):
IM18, Anp, DptA, Def, Listericin, Mtk, Mtkl, Dro, DptB

Daisho peptides (DSO) (2):
- Dso1 (Daisho1)
- Dso2 (Daisho2)

Attacins (ATT) (4):
AttA AttB AttC AttD

Identifier: FBgg0001101
Child terms with annotated genes: Drosomycins (DRS) (7); Cecropins (CEC) (4); Unclassified antimicrobial peptides (AMP-U) (9); Daisho peptides (DSO) (2); Attacins (ATT) (4)
